# hsa-miR-4256

Organism: Homo sapiens
Source: Harmonizome dataset TargetScan Predicted Nonconserved microRNA Targets
Set type: microRNA
Association: target gene-microRNA associations predicted using nonconserved miRNA seed sequences
Measurement: association by computational motif search

Genes (348):
PHLDA1, YIPF4, MCM9, RPE, GPC6, TIAM2, IRAK1, IL6, ZNF385B, USP22, BSPH1, RPEL1, NAT8B, NAT8, MRFAP1, DDX47, NR2C1, GIMAP6, SNTB1, LIX1, FBXL3, SPARC, SGPP1, DPPA4, MIS18A,
GREB1, TNFRSF10A, CEP126, NCBP2, WDR47, CHURC1, QRSL1, F13A1, SC5D, ZNF347, ZNF233, TACR2, MDN1, RFPL3, ACSS1, CRNKL1, TMEM232, SRD5A1, MICU3, TUT7, ZNF473, ALOX15B, EPPIN-WFDC6, MED28, NAA20,
MTFR1, CPB2, XKRX, TRIM38, KIDINS220, MAN1A1, ARPC5, QKI, ZNF14, RAB6C, ALG10B, WDR20, EPB41L5, PPP1R16A, USP14, SLC22A9, CCDC82, SS18, CHTOP, FBXW10B, SNTN, TICAM1, DOK1, MORC4, POFUT3,
DAP3, MED6, CMTM4, SF3A3, PIM2, PBX1, CATSPERT, MZF1, RPUSD4, LEKR1, MAP4K3, MAP4K2, DNMBP, DENND11, RAB6D, NFAM1, HEATR5B, PARP8, PLEKHG7, SERINC1, FBXO48, GRAMD1A, COL3A1, EPHA8, LRG1,
SLC38A7, BCAS1, IL27RA, GPR107, MARK4, NUP160, PID1, DDX24, IQCC, PCDHB13, RAPH1, LAMTOR2, RIMS4, HOXB3, NPNT, GGA1, CAVIN4, HTR7, ASPH, FBLN1, ANO6, RFC2, LSM14B, SURF4, ZNF831,
BRPF1, SMPD4, CCP110, GAS2L2, CDADC1, SYCP2L, NR5A2, TMEM98, BBS12, C9orf78, PIF1, MASP1, MASP2, SUSD4, ZSCAN29, ZMYM5, EIF3I, NSUN7, ORAI3, MCAM, PLEKHA2, MITF, KRTAP10-4, PPFIBP1, ZBTB39,
METAP1, SNAP29, PARP14, CDC7, TPBGL, ARID4B, TMEM17, ZNF713, POLR3GL, KRTAP12-4, TMEM43, MOB2, ZKSCAN4, C3orf62, OGDH, GBP6, BCOR, BRD3, NRG4, SV2B, ARHGAP22, METTL16, EEIG2, GRAMD2A, SLC25A41,
DYNC2H1, TNPO3, F8, RAB22A, RIPK4, NT5E, SAMD8, SEZ6L, EMCN, CCDC6, LVRN, PHAX, SYNC, SNRNP27, HLTF, ATP2A3, TP73, STARD3, LNX2, KLHL6, COA4, SUCNR1, B2M, HS1BP3, ZNF280C,
GPR37, POT1, DIPK1C, NSD2, DSTYK, BBIP1, NTRK2, PAFAH2, SEZ6L2, FBXO22, URB1, PDCD1, TAF1, LRIG1, RTL6, PSMD9, CDK1, TATDN3, ZNF518A, PER3, SLC25A13, HRH1, TRAF1, IGDCC4, PRDM10,
GIT2, ZNF260, MMAA, DPH3, RNF41, CLPX, KDR, PHC2, TMEM106B, POU6F1, RHCE, RNF44, CHRDL1, LOC100130357, ATP6V1C1, KCTD15, GLRA3, STAU2, ATP8B4, ZNF189, KLHL32, GOSR1, TMEM263, WASF3, EPB41,
NAV2, KIAA0753, EPM2A, ZNF772, NINJ1, ABCB11, LIMK2, DPY19L4, LRP4, VAV3, ZNF497, CCDC88C, ZC3HAV1, CERT1, RAB37, MPPED1, FRAS1, PRKCI, SDE2, TSPEAR, FBXL4, MAP3K1, SMAD5, WDR26, RGPD5,
UBR2, TNFRSF10C, MAPK4, IPO5, MTG2, PRKG1, PIP4K2B, MCTS1, TCOF1, RGPD6, ALDH4A1, RGPD8, ZC3H11A, ELAPOR2, FSD1, NIT1, TNFAIP1, RGPD4, STIM1, KREMEN1, GFOD1, MREG, HADH, C11orf21, C9orf40,
CYYR1, NEK6, GPBP1, GAB3, CERS3, ERLN, DBF4, RTN4RL1, STMP1, MOG, SLC28A3, DYRK2, USP30, DHODH, GABRE, VSX1, PIBF1, ZNF592, KCNS1, ITGB5, SEC14L3, EMP2, CD5L, QPCT, LINC02906,
MAP3K14, IFT56, ADNP, GALNT6, RNMT, CHRNB2, RNF7, SH3RF3, MID2, CRLF3, LMAN1, CLN8, PNPLA3, SNX11, SOWAHC, EGR1, ACOX3, DFFA, TMEM186, LSS, PLGLB1, PLGLB2, AJUBA

Link: http://www.targetscan.org/cgi-bin/targetscan/vert_70/targetscan.cgi?mirg=hsa-miR-4256
